# Joubert syndrome 8

Organism: Caenorhabditis elegans
Source: Alliance of Genome Resources disease annotations
Evidence codes: IEA electronic annotation

A Joubert syndrome that has material basis in mutation in the ARL13B gene on chromosome 3q11.1-q11.2.

Associated genes (1):
- arl-13 (ADP-ribosylation factor-like protein 13B): implicated via orthology, IEA based on ARL13B (Hsa), arl13b (Dre)

Identifier: DOID:0111003
Synonyms: ARL13B-RELATED CONDITION; JBTS8
Parent terms: is a Joubert syndrome; is a Hereditary Eye Diseases
